# response to light stimulus

Organism: Macaca mulatta
Source: Gene Ontology annotations
Aspect: biological process
Evidence codes: IEA electronic annotation

Any process that results in a change in state or activity of a cell or an organism (in terms of movement, secretion, enzyme production, gene expression, etc.) as a result of a light stimulus, electromagnetic radiation of wavelengths classified as infrared, visible or ultraviolet light.

Genes annotated directly: involved in, IEA (7):
- A0A1D5QH92
- CRY1 (cryptochrome circadian regulator 1)
- CRY2 (cryptochrome circadian regulator 2)
- GUCY2F (guanylate cyclase 2F, retinal)
- LOC696443
- RP1 (RP1 axonemal microtubule associated)
- SLC24A1 (solute carrier family 24 member 1)

Further genes annotated to more specific terms (164):
GRM6, AURKB, NOG, ZNF319, EIF2S1, ALDH3A1, HOXA1, A0A1I7Q488, INO80, TYR, MAP3K20, RGR, USP1, BAK1, TMEM161A, GNA11, RELA, NETO1, RHBDD1, TIMP1, CCND1, FBXL3, MAPK11, PDE6C, DSG1,
SCN11A, CDKN1A, SIRT6, ID2, DDB2, ERCC8, ATR, SIK1, CUL4A, CABP4, ERCC1, IL12B, CAT, RRH, AANAT, N4BP1, PRKAA1, GPX1, NDST1, CERS1, RGS9BP, AKT1, CHRM1, TAFA2, GNAT2,
CCDC66, OPN1SW, RHNO1, ACTR5, UVSSA, ERCC5, CABP1, SDE2, PER1, OPN4, ERCC3, PTPRK, NEDD4, XPA, DEAF1, NOC2L, TUBA4A, PRIMPOL, MMP9, ELANE, IL12A, DHX36, IVL, TP53I13, CUL4B,
SMPD1, XPC, TAF1, POLH, UBE2B, GNAT1, CHRNB2, CABP2, PPP1CA, ERCC4, USP2, RPL26, MFAP4, CRIP1, YY1, SIRT1, SLC24A4, USF1, HYAL3, RGS9, BCL3, CACNA1F, EGFR, ZBTB1, STK11,
MAPK14, CHRD, HYAL1, PARP1, TRIM32, MMP2, CRTC1, DTL, BRSK1, CPT1B, TULP1, GRK1, PER3, GRK7, U2AF1L4, RBX1, MAP4K3, CACNA2D4, CCAR2, TRIAP1, ATOH7, OPN3, HYAL2, POLD3, CASP9,
LOC114675515, FBXL21, MMP1, PER2, POLK, DCUN1D3, PML, GUCA1A, MYC, PRCD, FOXB1, OPN1LW, GNAT3, ATP8A2, PCLAF, MME, NLRP1, METTL3, MAP3K4, MAPK13, SPRTN, MEN1, DCT, RHO, WRN,
DDB1, TP53, RPE65, TRPM1, ZRANB3, RUVBL2, PDE6B, CDKN2D, OPN1MW, OPN5, MMP3, UBE2A, PRKCD, NPM1

Identifier: GO:0009416
Parent terms: is a response to radiation
Child terms with annotated genes: visual behavior (11); response to UV (104); detection of light stimulus (30); response to blue light (4); response to light intensity (2); photoperiodism (19); photoresponse recovery (6); cellular response to light stimulus (76)
